Phenotype: frontal-parietal joint
Species: Danio rerio
Database: ZFIN single-gene phenotypes, by affected structure or process
Description: Fibrous joint connecting the frontal bone to the parietal bone.  This joint remains patent in zebrafish throughout their lifetime.
Identifier: ZFA:0005608
Parent terms: is a fibrous joint; part of cranial vault
Aspect: zebrafish anatomy

Genes whose perturbation gives this phenotype (1):
- cyp26b1 (cytochrome P450 family 26 subfamily B member 1): (extracellular matrix decreased amount) cyp26b1<t24295/t24295> ZDB-PUB-111111-5; (closed) cyp26b1<t24295/t24295> ZDB-PUB-111111-5
